Gene list: negative regulation of appetite
Species: Homo sapiens
Database: Harmonizome dataset GO Biological Process Annotations
Description: Any process that reduces appetite. (Gene Ontology, GO_0032099)
Link: http://amigo.geneontology.org/amigo/term/GO:0032099
Set type: biological process
Association: gene-biological process associations from curated gene annotations
Measurement: association by literature curation

Genes (11):
- BBS2 (Bardet-Biedl syndrome 2)
- BBS4 (Bardet-Biedl syndrome 4)
- CARTPT (CART prepropeptide)
- CCK (cholecystokinin)
- LEP (leptin)
- MKKS (MKKS centrosomal shuttling protein)
- NENF (neudesin neurotrophic factor)
- NPFF (neuropeptide FF-amide peptide precursor)
- PPARA (peroxisome proliferator activated receptor alpha)
- SPX (spexin hormone)
- UCN (urocortin)
